Phenotype: normal epigenetic heterochromatin inheritance
Species: Schizosaccharomyces pombe
Database: PomBase single-locus phenotype annotations
Description: A phenotype in which the assembly and stable inheritance of heterochromatic structure is normal (i.e. indistinguishable from wild type) in regions of the genome where heterochromatin is normally maintained over successive generations.
Identifier: FYPO:0007479
Synonyms: normal epigenetic heterochromatin propagation; normal epigenetic inheritance of heterochromatin
Parent terms: is a abnormal phenotype

Genes whose perturbation gives this phenotype (18):
- ani2 (FKBP-type peptidyl-prolyl cis-trans isomerase): ani2delta (deletion, reporter gene assay) PMID:29899117
- bdf2 (bromodomain-containing protein): bdf2delta (deletion, reporter gene assay) PMID:31206516
- cds1 (replication checkpoint kinase cds1): cds1delta (deletion, reporter gene assay) PMID:39094566; cds1delta (deletion, reporter gene assay) PMID:39094570
- chz1 (histone chaperone Chz1): chz1delta (deletion, reporter gene assay) PMID:29899117
- ctf18 (Ctf18 RFC-like complex subunit Ctf18): ctf18delta (deletion, reporter gene assay) PMID:39094570
- epe1 (Jmjc domain-containing protein Epe1): epe1delta (deletion, reporter gene assay) PMID:25831549
- mcm2 (MCM DNA helicase complex subunit Mcm2): mcm2-delta(105-155) (partial_amino_acid_deletion, Not assayed or wild type, reporter gene assay) PMID:39094570
- mrc1 (claspin): mrc1-795-801A (amino_acid_mutation, Not assayed or wild type, reporter gene assay) PMID:39094566; mrc1delta881-1019 (partial_amino_acid_deletion, Not assayed or wild type, reporter gene assay) PMID:39094566; mrc1delta746-781 (partial_amino_acid_deletion, Not assayed or wild type, reporter gene assay) PMID:39094566; 14 more
- mst2 (histone acetyltransferase Mst2): mst2delta (deletion, reporter gene assay) PMID:41786738
- nap1 (histone H2A-H2B chaperone Nap1): nap1delta (deletion, reporter gene assay) PMID:29899117
- nhp6 (High-mobility group non-histone chromatin protein): nhp6delta (deletion, reporter gene assay) PMID:39094570; nhp6delta (deletion, reporter gene assay) PMID:29899117
- pcf1 (histone H3-H4 chaperone, CAF assembly factor (CAF-1) complex subunit A Pcf1): pcf1delta (deletion, reporter gene assay) PMID:39094570
- pcf2 (CAF assembly factor complex subunit B Pcf2): pcf2delta (deletion, reporter gene assay) PMID:39094570; pcf2delta (deletion, reporter gene assay) PMID:29899117
- pcf3 (CAF assembly factor complex subunit B Pcf3): pcf3delta (deletion, reporter gene assay) PMID:39094570; pcf3delta (deletion, reporter gene assay) PMID:29899117
- rad3 (ATR checkpoint kinase Rad3): rad3delta (deletion, reporter gene assay) PMID:39094566
- rtt106 (histone H3.3 H4 heterotetramer chaperone Rtt106): rtt106delta (deletion, reporter gene assay) PMID:29899117
- rtt109 (histone lysine acetyltransferase Rtt109): rtt109delta (deletion, reporter gene assay) PMID:29899117
- ssb3 (DNA replication factor A subunit Ssb3): ssb3delta (deletion, reporter gene assay) PMID:39094570
